Relations of Homo sapiens LINC02870 in curated interaction databases, through Pathway Commons

LINC02870 interacts with AP5B1 (BioGRID) [PMID 33961781]; BRIP1 (BioGRID) [PMID 33961781]; KCTD21 (BioGRID) [PMID 33961781]; MKS1 (BioGRID) [PMID 33961781]; OGA (BioGRID) [PMID 33961781]; PLEKHG4 (BioGRID) [PMID 33961781]; PPME1 (BioGRID) [PMID 33961781]; RAP1A (BioGRID) [PMID 33961781]; RTEL1 (BioGRID) [PMID 33961781]; TRO (BioGRID) [PMID 33961781]; TUBB8 (BioGRID) [PMID 33961781]; VPS13C (BioGRID) [PMID 33961781].